Compound: O-2050
Species: Homo sapiens
Database: Probes & Drugs

Targets (12):
- ALOX15 (arachidonate 15-lipoxygenase): biochemical pActivity 4.8
- CYP3A4 (cytochrome P450 family 3 subfamily A member 4): biochemical pActivity 5.6
- FBXO3 (F-box protein 3): biochemical pActivity 4.7
- FTL (ferritin light chain): biochemical pActivity 4.5
- KDM4E (lysine demethylase 4E): biochemical pActivity 4.4
- KMT2A (lysine methyltransferase 2A): biochemical pActivity 4.65
- LEF: biochemical pActivity 4.5
- MAPK1 (mitogen-activated protein kinase 1): biochemical pActivity 4.5
- MAPT (microtubule associated protein tau): biochemical pActivity 5.08
- MEN1 (menin 1): biochemical pActivity 4.65
- RORC (RAR related orphan receptor C): biochemical pActivity 4.6
- TP53 (tumor protein p53): biochemical pActivity 4.6
